microRNA set: ESCO1
Species: Homo sapiens
Database: miEAA, miRTarBase mature

microRNAs (23):
hsa-miR-1228-3p hsa-miR-1294 hsa-miR-143-5p hsa-miR-216a-5p hsa-miR-216b-5p hsa-miR-24-3p hsa-miR-3065-3p hsa-miR-3190-5p hsa-miR-342-3p hsa-miR-3671 hsa-miR-383-3p hsa-miR-3926 hsa-miR-4284 hsa-miR-4433a-3p hsa-miR-4652-3p hsa-miR-4778-5p hsa-miR-548s hsa-miR-5579-3p hsa-miR-5693 hsa-miR-607 hsa-miR-6499-3p hsa-miR-6787-3p hsa-miR-6849-3p
